Influenza NA messenger RNA (Influenza NA mRNA)
Therapeutic Target Database, literature-reported target

Gene: Influenza NA mRNA
Synonyms: Neuraminidase (mRNA); NA of influenza (mRNA)
Class: mRNA target
EC number: EC 3.2.1.18
Function: Cleaves off the terminal sialic acids on the glycosylated HA during virus budding to facilitate virus release. Additionally helps virus spread through the circulation by further removing sialic acids from the cell surface. These cleavages prevent self-aggregation and ensure the efficient spread of the progeny virus from cell to cell. Otherwise, infection would be limited to one round of replication. Described as a receptor-destroying enzyme because it cleaves a terminal sialic acid from the cellular receptors. May facilitate viral invasion of the upper airways by cleaving the sialic acid moities on the mucin of the airway epithelial cells. Likely to plays a role in the budding process through its association with lipid rafts during intracellular transport. May additionally display a raft-association independent effect on budding. Plays a role in the determination of host range restriction on replication and virulence. Sialidase activity in late endosome/lysosome traffic seems to enhance virus replication. Catalyzes the removal of terminal sialic acid residues from viral and cellular glycoconjugates.

Drugs by highest clinical status
Preclinical: ALN-FLU01
Investigative: ISIS 3308
